regulation of fertilization
Xenopus laevis, Gene Ontology annotations

Any process that modulates the rate, frequency or extent of fertilization. Fertilization is the union of gametes of opposite sexes during the process of sexual reproduction to form a zygote. It involves the fusion of the gametic nuclei (karyogamy) and cytoplasm (plasmogamy).

Identifier: GO:0080154
Parent terms: is a regulation of reproductive process
Regulates: regulates fertilization
Child terms with annotated genes: negative regulation of fertilization (1)
Aspect: biological process
Evidence codes: ISS sequence or structural similarity

Genes annotated directly (1):
- ints13.S (integrator complex subunit 13 S homeolog): acts upstream of or within, ISS

Further genes annotated to more specific terms (1):
zp2.L
